CORUM
Organism: Homo sapiens
Source: Enrichr
Each entry lists subunits of a protein complex or assembly.

CREBBP, SMAD1 (SMAD1-CBP complex (human))
SMAD2, FOXH1 (SMAD2-FAST1 complex (human))
SKI, SMAD2 (SMAD2-SKI complex (human))
SKI, SMAD2, NCOR1 (SMAD2-SKI-NCOR complex (human))
SMAD2, SMAD4, FOXH1 (SMAD2-SMAD4-FAST1 complex (human))
SMAD3, RBL1, TFDP1, E2F4, E2F5 (SMAD3-E2F4/5-p107-DP1 complex (human))
SMAD3, CDH1, NEDD9, ANAPC10 (SMAD3-HEF1-APC10-CDH1 complex (human))
SMAD3, SKI (SMAD3-SKI complex (human))
SMAD3, SKI, NCOR1 (SMAD3-SKI-NCOR complex (human))
SMAD3, SMAD4, CTCF (SMAD3-SMAD4-CTCF protein-DNA complex (human))
SMAD3, SMAD4, FOXO1 (SMAD3-SMAD4-FOXO1 complex (human))
SMAD3, SMAD4, FOXO3 (SMAD3-SMAD4-FOXO3 complex (human))
SMAD3, SMAD4, FOXG1, FOXO3 (SMAD3-SMAD4-FOXO3-FOXG1 complex (human))
SMAD3, SMAD4, FOXO4 (SMAD3-SMAD4-FOXO4 complex (human))
SMAD3, SP1, SMAD4 (SMAD3-SMAD4-SP1 complex (human))
SMAD3, SMAD4, JUN (SMAD3-SMAD4-cJUN complex (human))
SMAD3, SMAD4, JUN, FOS (SMAD3-SMAD4-cJun-cFos complex (human))
SMAD3, SKI, HDAC1, SIN3A (SMAD3-cSKI-SIN3A-HDAC1 complex (human))
SMAD3, RBL1, TFDP1, SMAD4, E2F4, E2F5 (SMAD3/4-E2F4/5-p107-DP1 complex (human))
SKI, SMAD4 (SMAD4-SKI complex (human))
SKI, NCOR1, SMAD4 (SMAD4-SKI-NCOR complex (human))
SMAD3, SMAD2, SMAD4 (SMAD4-SMAD2-SMAD3 complex (human))
SKI, SMAD4, SKIL (SMAD4-SNO-SKI complex (human))
HOXA9, SMAD6 (SMAD6-HOXA9 complex (human))
SMAD6, HOXC8 (SMAD6-HOXC8 complex (human))
SMURF2, SMAD7 (SMAD7-SMURF2 complex (human))
MECP2, SMARCE1, SMARCA2 (SMARCA2/BRM-BAF57-MECP2 complex (human))
SMC1A, SMC3 (SMC1-SMC3 complex (human))
UPF1, SMG1, ETF1, GSPT2, GSPT1 (SMG-1-Upf1-eRF1-eRF3 complex (SURF) (human))
GEMIN2, GEMIN5, SMN1 (SMN complex (GEMIN2,5, SMN) (human))
GEMIN2, GEMIN4, GEMIN5, SMN1, DDX20 (SMN complex (GEMIN5,2,3,4, SMN) (human))
GEMIN4, GEMIN5, DDX20 (SMN complex (GEMIN5,4,3), SMN-independent intermediate (human))
STRAP, GEMIN6, GEMIN7 (SMN complex (GEMIN6,7, UNRIP), SMN-independent intermediate (human))
LSM11, LSM10, LOC100130932, SNRPD3, SNRPF, SNRPE, SNRPB (SMN complex, U7 snRNA specific (human))
GEMIN2, LGALS3, SNRPD3, LGALS1, SNRPD2, GEMIN4, SMN1, LOC100129492 (SMN containing complex (human))
GEMIN2, SNRPD3, SNRPD2, SMN1, LOC100129492, SNRPE, SNRPB (SMN1-SIP1-SNRP complex (human))
HDAC3, TBL1XR1, NCOR2, GPS2, TBL1X (SMRT complex (human))
SNW1, NCOR2, RBPJ (SMRT-SKIP-CBF1 complex (human))
SMAD3, SMURF2, SKIL (SMURF2-SMAD3-SnoN complex, TGF(beta)-dependent (human))
SNAPC2, SNAPC3, SNAPC4, SNAPC5, SNAPC1 (SNAPc (small nuclear RNA-activating protein) complex (human))
